GO Molecular Function 2018
Organism: Drosophila melanogaster
Source: FlyEnrichr
Each entry lists genes annotated to a Gene Ontology molecular function.

double-stranded DNA exodeoxyribonuclease activity (GO:0008309): Fen1, mus201, Snp, WRNexo, tos, Rrp1, Gen
omega peptidase activity (GO:0008242): l(3)72Dr, l(3)72Dp, CG4372, CG7860, CG1827, Tasp1, Ggt-1, CG10474
intramolecular oxidoreductase activity, interconverting aldoses and ketoses (GO:0016861): Pgi, Mpi, Rpi, CG11334, Gip, Tpi
ligand-gated calcium channel activity (GO:0099604): GluRIIA, GluRIIB, jp, Orco, GluRIIC, GluRIID, GluRIIE
heparan sulfate sulfotransferase activity (GO:0034483): Hs6st, pip, sfl, Hs2st, Hs3st-A, Hs3st-B
wide pore channel activity (GO:0022829): zpg, Inx5, shakB, Porin2, Inx2, Inx3, ogre
transmembrane receptor protein phosphatase activity (GO:0019198): Ptp10D, Ptp4E, Ptp52F, Lar, Ptp69D, Ptp99A
monovalent cation:proton antiporter activity (GO:0005451): Letm1, Nhe1, Nhe3, Nhe2, Nha1, Nha2
oxidoreductase activity, acting on the CH-NH2 group of donors, oxygen as acceptor (GO:0016641): CG31473, sgll, Loxl2, Loxl1, CG15343
annealing activity (GO:0097617): RecQ4, Blm, eIF4H1, CG11726, eIF4H2, Marcal1, eIF4B
oxidoreductase activity, oxidizing metal ions, oxygen as acceptor (GO:0016724): Fer3HCH, fh, Mco1, Fer1HCH, Fer2LCH
NADH dehydrogenase (quinone) activity (GO:0050136): ND-24, ND-18, ND-20L, ND-75, ND-42, ND-20, ND-24L
peptide N-acetyltransferase activity (GO:0034212): Naa40, psidin, Naa15-16, Naa35, Naa30A, Naa20A, san, Naa60
cation:chloride symporter activity (GO:0015377): CG10413, NKCC, Ncc69, kcc, CG12773
phosphatidylinositol phosphate kinase activity (GO:0016307): Pi3K68D, PIP4K, PIP5K59B, fab1, sktl, Pi3K92E
adenine nucleotide transmembrane transporter activity (GO:0000295): Efr, sll, PMP34, CG14511, Papst2, SCaMC
kinase activator activity (GO:0019209): mats, RpLP1, Pdk1, gnu, chif
mechanically gated channel activity (GO:0022833): Pzl, Trpgamma, Tmc, Piezo, nompC
protein-DNA loading ATPase activity (GO:0033170): CG11788, RfC38, RfC4, RfC3, Rad17, CG8142
transcription cofactor binding (GO:0001221): sd, Tgi, hth, per, brm
kinase inhibitor activity (GO:0019210): l(2)gl, trbl, mnb, CG8441, pcs
acylglycerol O-acyltransferase activity (GO:0016411): mdy, Agpat4, Agpat3, Agpat1, Agpat2
transmembrane receptor protein serine/threonine kinase activity (GO:0004675): wit, babo, sax, put, tkv
oxidoreductase activity, acting on CH or CH2 groups, NAD or NADP as acceptor (GO:0016726): AOX3, ry, AOX4, AOX1, AOX2
acyl-CoA desaturase activity (GO:0016215): Desat2, CG9747, Desat1, CG9743, CG8630, Fad2, CG15531
oxidoreductase activity, acting on the CH-NH group of donors, oxygen as acceptor (GO:0016647): CG7737, CG5653, CG6034, CG8032, CG7460, CG10561
glutamate receptor binding (GO:0035254): Grip, scrib, Prosap, dlg1, homer
cyclic nucleotide binding (GO:0030551): CG42260, CngA, CngB, Sting, bves
RNA polymerase II C-terminal domain binding (GO:0099122): Atu, CG10887, tplus3b, tplus3a, Rtf1
aldo-keto reductase (NADP) activity (GO:0004033): CG12766, CG10863, CG10638, CG9436, ARY, CG2767, CG6083, Akr1B
N-methyltransferase activity (GO:0008170): CG12822, mtTFB2, Rnmt, CG11837, Trm1, CG14683, mtTFB1
